# AFDL

Organism: Caenorhabditis brenneri
Source: WormBase anatomy annotations

Amphid finger cell, neuron associated with amphid sheath

Genes expressed here (2):
- Cbn-gcy-18 (Guanylate cyclase): WBPaper00046365
- CBN10273 (CBN-GCY-8 protein): WBPaper00046365

Identifier: WBbt:0003993
Parent terms: is a lateral ganglion left neuron; is a AFD; is a head neuron; is a embryonic cell; part of amphid left sensillum
